TEAD2 (TEA domain transcription factor 2)
Homo sapiens, ChEA3 tissue library, ovary

Content: genes co-expressed with the factor in samples of this tissue

Co-expressed genes (300):
MARCKSL1, TGIF2, MDK, IFT70B, RPS11, MACROH2A2, PNMA8A, ARF5, EMX2, ZNF853, H2BC6, LMO4, MFAP2, RCN2, ZNF124, IGFBP2, KLF8, KLHL24, AC005086.3, KDM5B, SOX17, H4C6, SPINT2, PLEKHG1, CCDC8,
ZNF532, PELI2, PTK7, MEX3A, ING4, NDUFB1, MYH10, LPAR3, TMEM183A, CERS4, CTB-159G17.4, AF111168.1, PBXIP1, SERPINH1, CCNG2, COL26A1, CHODL, SERF1A, CXCR4, MAGED1, CTNNB1, PCDHB2, PKMP2, MAGED4B, LRRN2,
MEOX1, H1-5, SHROOM3, KLHDC3, INAVA, H1-3, KIAA1217, CADM4, POFUT1, KANSL1L, ZNF260, STON2, FGFR2, SSR2, NIPSNAP1, H4C4, ZNF627, RP11-667M19.9, RTKN, TNFRSF19, MBOAT1, ASS1, SMPDL3B, DLG3, ZNF711,
KLHL14, CT45A2, ZNF32, BCL9, CRABP2, PLCG2, EFNA4, SAYSD1, AC062016.2, CTD-2557P19.4, MTND2P18, WBP1, PABPC1P8, NEO1, PDIA4, TNNT1, ARHGEF3, AC069063.2, LRIG1, CFAP69, ZNF254, NIPSNAP2, DACH1, ADGRL2, CBX2,
TP53INP1, ATL2, FNBP1L, H3C7, MTND2P13, MAPK8IP1, ZDHHC20, RP11-255H23.2, H2AC7, BCL7C, KATNAL2, IL17RD, MEST, RIMBP3C, ZNF322, XPR1, MTND4P8, SLC44A2, CXXC5, H3-3A, EPHA3, AGBL5, RCC2, RAB11FIP4, RBBP4,
PLTP, MTCO1P48, NECTIN2, RP11-700P18.1, LIX1, BOC, SPON1, ZNF544, PPP1R14BP2, GDF11, ADGRG2, GUCY1B1, MTND1P17, MTND2P22, TRBV12-3, GLYCAM1, MAGED2, NDUFB5, PEX13, ZNF467, FZD3, TTC23, MAGT1, ERGIC3, OR51G2,
ITM2C, MTND4P1, GPRC5B, CST5, AC111200.2, AXIN2, H1-1, RP11-793H13.10, MTND5P29, PLLP, DAPL1, ZNF738, MAP3K1, RP11-333E13.4, ZNF844, PAIP1, ZNF608, NFE2, NYNRIN, RP11-14I2.2, SPRY1, HOMER2, STON1, LYPD1, MTCO2P6,
NCOA2, MPTX1, NNT, PPEF2, TRAM1L1, MARVELD2, SLC1A6, SINHCAF, ESRP1, PABPC1P12, SYK, TIA1, MAML3, DEFA10P, APOL4, FOXJ1, CBLC, AMOT, KCNE3, FBLIM1, PALM2AKAP2, PRKCI, MTND2P20, GRHL2, NUCB1,
MAPK8, PLPPR4, COP1, RNF144B, HBP1, ZNF607, ZMYM4, SULF1, ZMYM3, VPS72, DOCK1, REST, CENPVL1, RP11-141O19.1, ATXN7L3B, RPL13A, IGHVIII-13-1, COL6A4P2, PTCH2, ZSCAN12, PAIP2B, STK38L, ZNF525, ZHX2, ZBTB10,
MTCO2P7, PHB2, ZNF440, PUM2, ENO1P2, RP5-828K20.1, GPM6B, ARL5B, MTCYBP15, TSC22D1, CHMP1B2P, AC084121.17, APCDD1, TEX9, ZNF43, SUMO1P3, CTSF, EPCAM, GPR137C, KLHDC2, NUAK2, RP11-1217F2.17, KCNJ5, ASB3, ZNF772,
LSM2, KDM4A, ZNF709, COL11A1, ZNF141, PGRMC1, GPC4, HINT1P1, GALNT3, PBRM1, RASGEF1B, LGI4, AL513122.2, RP11-169L17.3, FAM181A, AC024560.3, H4C13, MTND2P33, AC104534.3, GNAS, ZNF285BP, IRF2BP2, VGLL4, CLN5, LRRTM1,
MAGED4, SLC6A3, ARMCX2, ZNF678, KLK15, LUM, TMTC1, CTNNBIP1, CCDC170, MTCO2P18, DYRK1B, STON1-GTF2A1L, RP1-241P17.4, NEFMP1, SIKE1, SPPL2A, OR7E101P, AC073333.1, SALL2, H2BC4, NR2F6, AC112198.1, APOBEC3D, RP11-261C10.8, NDUFB7
